Organism: Drosophila melanogaster
Source: Alliance of Genome Resources curated wild-type expression

Genes expressed here (5):
- Ir25a (Ionotropic receptor 25a): (third instar larval stage, in situ reporter) PMID:36452407
- ct (cut): (embryonic stage 16, immunohistochemistry) PMID:22307614
- Dll (Distal-less): (embryonic stage 16, immunohistochemistry) PMID:22307614
- anox (anorexia): (larval stage, in situ reporter) PMID:21917925
- Sap47 (Synapse-associated protein 47kD): (third instar larval stage, immunohistochemistry) PMID:21368063

Structure: terminal organ ganglion
Ganglion of the larval terminal organ. It contains the cell bodies of approximately 32-33 neurons (Python and Stocker, 2002), dendrites from which terminate in the terminal organ, and axons from which travel to the larval brain by way of the maxillary nerve.
Identifier: FBbt:00100393
Synonyms: ganglion of the TO; TOG
Parent terms: is a ganglion; part of larval antennal segment
